MP_BELLY_SPOT
Mus musculus, MSigDB 2026.2.Mm, Mammalian Phenotype Ontology

the appearance of a round area of white fur on the belly

Exact source: MP:0000373

Members (40):
Myo10, Sox10, Rps21, Cop1, Gpr161, Ruvbl2, Fscn1, Rpl24, Gpc3, Pxdn, Adamts20, Pole4, Kitl, Mysm1, Ednrb, Plxnb2, Kit, Ptch1, Dock7, Zic2, Pax6, Lmx1a, Gtf2ird1, Magoh, Ets1,
Pax3, Pcbd1, Mcoln3, Snrnp40, Tyr, Sema4c, Rpl38, Rps7, Rps19, Pfas, Rack1, Hcfc1, Gli3, Mitf, Eif3c
